Relations of Homo sapiens CKS1B in curated interaction databases, through Pathway Commons

CKS1B interacts with ANKRD39 (BioGRID) [PMID 33961781]; ARID5A (IntAct/BioGRID) [PMID 25416956, 32296183]; CBY2 (IntAct/BioGRID) [PMID 25416956, 32296183]; CCDC120 (IntAct/BioGRID) [PMID 32296183]; CCNA1 (BioGRID) [PMID 19786724]; CCNA2 (IntAct/BioGRID) [PMID 11907280, 16209941, 18471975, 19483727, 26186194, 26496610 and 3 more]; CCNB1 (IntAct/BioGRID) [PMID 18471975, 26496610, 28514442, 30674583, 33961781]; CCNB2 (IntAct/BioGRID) [PMID 19786724, 28514442, 33961781]; CCNC (IntAct/BioGRID) [PMID 32296183]; CCND1 (DIP) [PMID 8479754]; CCNE1 (IntAct/BioGRID) [PMID 28514442, 33961781]; CCNE2 (IntAct/BioGRID) [PMID 28514442, 33961781]; CCNO (BioGRID) [PMID 33961781]; CD2 (IntAct) [PMID 29997244]; CDC20 (IntAct/BioGRID) [PMID 15014502, 28514442, 33961781]; CDC27 (BioGRID) [PMID 20733051]; CDC37 (BioGRID) [PMID 19786724]; CDK1 (IntAct/DIP/BioGRID) [PMID 7809159, 9774639, 18471975, 19786724, 22939629, 23602568 and 9 more]; CDK12 (BioGRID) [PMID 36736316]; CDK2 (BIND/IntAct/DIP/BioGRID/HPRD) [PMID 7809159, 8601310, 9840943, 15772084, 16209941, 16979657 and 14 more]; CDK3 (IntAct/DIP/BioGRID) [PMID 7809159, 23602568, 26186194, 28514442, 32296183, 33961781]; CDK5 (BioGRID) [PMID 36736316]; CDKN1A (IntAct/BioGRID) [PMID 23443559, 28514442, 30833792, 33961781]; CDKN1B (BIND/IntAct/BioGRID/HPRD) [PMID 12140288, 12813041, 16209941, 18805092, 19584057, 23910095 and 2 more]; CDT1 (IntAct/BioGRID) [PMID 28514442, 33961781].
CKS1B interacts with CDX4 (IntAct/BioGRID) [PMID 25416956]; CILK1 (IntAct/BioGRID) [PMID 28514442, 33961781]; CKS2 (IntAct/BioGRID/HPRD) [PMID 2227411, 28514442, 33961781]; COPS5 (IntAct/BioGRID) [PMID 21145461]; COPS6 (IntAct/BioGRID) [PMID 19615732, 21145461]; CT45A1 (IntAct/BioGRID) [PMID 32296183]; CUL1 (IntAct/BioGRID) [PMID 16209941, 18805092, 19786724, 21145461, 28514442, 33961781]; DCDC2 (IntAct/BioGRID) [PMID 32296183]; DUSP1 (IntAct/BioGRID/HPRD) [PMID 16286470, 18519678]; ECPAS (BioGRID) [PMID 20682791]; EEF1A2 (IntAct/BioGRID) [PMID 28514442, 33961781]; ELF3 (BioGRID) [PMID 15772084]; ETV6 (BioGRID) [PMID 32296183]; FOXP1 (BioGRID) [PMID 32296183]; FZR1 (BioGRID) [PMID 15014502, 33306668]; GAS8 (IntAct/BioGRID) [PMID 32296183]; GDPGP1 (BioGRID) [PMID 26344197]; GMNN (IntAct/BioGRID) [PMID 28514442, 33961781]; GNAQ (BioGRID) [PMID 33961781]; HSF2BP (IntAct/BioGRID) [PMID 32296183]; HSP90AA1 (BioGRID) [PMID 19786724]; IKZF1 (IntAct/BioGRID) [PMID 25416956, 32296183]; IKZF3 (IntAct/BioGRID) [PMID 32296183]; IKZF5 (IntAct/BioGRID) [PMID 28514442, 33961781]; INCA1 (IntAct/BioGRID) [PMID 32296183].
CKS1B interacts with KMT2A (BioGRID) [PMID 28939057]; KPRP (IntAct/BioGRID) [PMID 32296183]; KRTAP10-9 (IntAct/BioGRID) [PMID 25416956]; KRTAP5-9 (IntAct/BioGRID) [PMID 25416956]; LASP1 (BioGRID) [PMID 35831314]; LDHB (BioGRID) [PMID 19786724]; LHX3 (IntAct/BioGRID) [PMID 32296183]; LZTS1 (IntAct/BioGRID) [PMID 32296183]; MED12L (IntAct/BioGRID) [PMID 32296183]; MEOX1 (IntAct/BioGRID) [PMID 25416956, 32296183]; MEOX2 (BioGRID) [PMID 32296183]; MIPOL1 (IntAct/BioGRID) [PMID 25416956]; MYC (BioGRID) [PMID 35013218]; NR5A1 (IntAct/BioGRID) [PMID 32296183]; ORC1 (BioGRID) [PMID 31160578]; PAX5 (IntAct/BioGRID) [PMID 32296183]; PAX6 (IntAct/BioGRID) [PMID 32296183]; PHF8 (BioGRID) [PMID 33961781]; PKMYT1 (IntAct/BioGRID) [PMID 28514442, 32707033, 33961781]; PLEKHG2 (BioGRID) [PMID 33961781]; PPP1R13B (IntAct/BioGRID) [PMID 32296183]; PSMD9 (BioGRID) [PMID 17409098]; RBX1 (IntAct) [PMID 16209941, 18805092]; REC8 (BioGRID) [PMID 33961781]; REL (IntAct/BioGRID) [PMID 25416956].
CKS1B interacts with ROPN1 (IntAct/BioGRID) [PMID 25416956, 32296183]; SEPTIN3 (IntAct/BioGRID) [PMID 25416956, 32296183]; SERTAD1 (IntAct/BioGRID) [PMID 32296183]; SERTAD2 (IntAct/BioGRID) [PMID 32296183]; SKP1 (BIND/IntAct/BioGRID) [PMID 12813041, 15772084, 16209941, 16979657, 19786724, 23589337 and 3 more]; SKP2 (BIND/IntAct/BioGRID/HPRD) [PMID 11231585, 11463388, 12140288, 12813041, 15772084, 15980415 and 13 more]; SLFN11 (BioGRID) [PMID 33536335]; SMTNL2 (IntAct/BioGRID) [PMID 28514442, 33961781]; SNRNP35 (IntAct/BioGRID) [PMID 32296183]; SPDYC (BioGRID) [PMID 33961781]; SPDYE4 (IntAct/BioGRID) [PMID 32296183, 35016035]; SPDYE7P (BioGRID) [PMID 33961781]; SSBP1 (BioGRID) [PMID 19786724]; SUMO1P1 (IntAct/BioGRID) [PMID 25416956]; TCF12 (IntAct/BioGRID) [PMID 32296183]; TCF4 (IntAct/BioGRID) [PMID 25416956, 32296183]; TRIM14 (IntAct/BioGRID) [PMID 32296183]; TRIM27 (IntAct/BioGRID) [PMID 25416956]; TRIM49 (IntAct/BioGRID) [PMID 26186194, 28514442, 32296183, 33961781]; TRIM49C (IntAct/BioGRID) [PMID 32296183]; UBA1 (IntAct) [PMID 18805092]; UBE2D2 (IntAct) [PMID 18805092]; WASF3 (IntAct/BioGRID) [PMID 32296183]; XIAP (IntAct/BioGRID) [PMID 25416956, 31515488, 32296183]; ZBTB9 (IntAct/BioGRID) [PMID 32296183].
CKS1B interacts with ZNF521 (BioGRID) [PMID 32296183]; ZRANB1 (BioGRID) [PMID 35944360].
CKS1B is in a complex with CCNE1 (CORUM) [PMID 17409098]; CDH1 (CORUM) [PMID 15014502]; CDK2 (CORUM) [PMID 17409098]; CDKN1B (CORUM) [PMID 17409098]; CUL1 (CORUM) [PMID 17409098]; RBX1 (CORUM) [PMID 17409098]; SKP1 (CORUM) [PMID 17409098]; SKP2 (CORUM) [PMID 17409098].